microRNA set: MIR403
Organism: Arabidopsis thaliana
Source: miEAA, miRBase Family precursor

microRNAs (1):
ath-MIR403
